# Quercetin and Nf-kB/ AP-1 induced cell apoptosis(Homo sapiens)

Organism: Homo sapiens
Source: Harmonizome dataset WikiPathways Pathways 2014
Set type: pathway

Genes (13):
ACOX2, CYP2A6, FOS, IKBKB, JUN, KEAP1, MMP1, MT-CO1, NFE2L2, NFKB1, NFKBIA, NOS1, VEGFA

Link: http://www.wikipathways.org/instance/WP2435_r80008
